Gallus sonneratii: curated Gene Ontology annotations
Source: UniProt-GOA
Evidence codes: ISS sequence or structural similarity

extracellular region (cellular component, GO:0005576)
- IFNG (Interferon gamma): located in, ISS

macrophage activation (biological process, GO:0042116)
- IFNG: involved in, ISS

response to interleukin-18 (biological process, GO:0070673)
- IFNG: involved in, ISS
